Gene-disease associations from all sources, text mining included, DisGeNET
Organism: Homo sapiens

Stuttering, Acquired: CNTNAP2
Stuttering, Adult: CNTNAP2
Stuttering, Childhood: CNTNAP2, DRD2, SLC6A3
Stuttering, Familial Persistent 1: AP4E1, CNTNAP2
Stuve-Wiedemann dysplasia: LIFR
Sub-RPE deposits: C1QTNF5
Subacute Combined Degeneration: CD40, CD40LG, MTHFR
Subacute adenoviral encephalitis: PRRX1
Subacute cutaneous lupus: RO60, EGFR, TRIM21, TNF
Subacute dermatitis: FLG, TNFSF10
Subacute hepatic necrosis: HFE
Subacute necrotising encephalomyopathy: SURF1
Subchondral Cysts: HLA-DRB1, PCYT1A, TNF
Subchondral hematoma: ACLY, CALCA
Subclavicular lymphadenopathy: ALK
Subclinical Seizure: KCNT1, LGI1
Subclinical diabetes: CRP, IAPP
Subclinical hyperthyroidism: TSHR, DMD, BEST1, GH1, TG
Subclinical leaflet thrombosis: RPL41
Subcorneal pustular dermatosis: DSC1, MYOM2
Subcoronal hypospadias: MSH3, MAMLD1
Subcortical dementia: NOTCH3, FTL, PSEN1
Subcortical heterotopia: CRPPA
Subcortical lesions: F2R, MOG
Subcortical white matter calcifications: ERCC6
Subcutaneous Abscess: ARG1, CAT
Subcutaneous Phaeohyphomycosis: CARD9
Subcutaneous calcification: LMNA, WRN, HLA-DRB1, RBM45
Subcutaneous infection: CD46, IL1B, KITLG, TNF, PLA2G7
Subcutaneous spheroids: COL5A1, COL5A2
Subdural Effusion: CSF2, LAMC2
Subendocardial ischemia: DLD, ITGB2, LAD1, TET1
Subendocardial myocardial infarction: SERPINE1
Subependymal cysts: GLUL, PEX1, PDHX, TXN2, D2HGDH
Subependymal nodular heterotopia: FLNA
Subependymal nodules: IFNG, TSC1, TSC2
Subfebrile: CRP
Subgingival dental calculus: MGP, GCFC2
Subglottic hemangioma: ALK, KIF5B
Submandibular Gland Diseases: FN1
